microRNA set: LYPD4
Species: Homo sapiens
Database: miEAA, miRTarBase mature

microRNAs (1):
- hsa-miR-335-5p
